GO term: GDP-dissociation inhibitor activity
Species: Schizosaccharomyces pombe
Database: Gene Ontology annotations
Description: Prevents the dissociation of GDP from a GTPase, thereby preventing GTP from binding.
Identifier: GO:0005092
Synonyms: GDI
Parent terms: is a GTPase regulator activity
Child terms with annotated genes: Rab GDP-dissociation inhibitor activity (1); Rho GDP-dissociation inhibitor activity (2)
Aspect: molecular function
Evidence codes: IBA biological aspect of ancestor; IEA electronic annotation

Genes annotated directly (4):
- gdi1 (GDP dissociation inhibitor Gdi1): enables, IEA
- mrs6 (Rab geranylgeranyltransferase escort protein): enables, IEA
- rdi1 (Rho GDP dissociation inhibitor Rdi1): enables, IEA
- tif5 (translation initiation factor Tif5): enables, IBA

Further genes annotated to more specific terms (1):
pxl1
